mitochondrial electron transport, ubiquinol to cytochrome c
Arabidopsis thaliana, Gene Ontology annotations

The transfer of electrons from ubiquinol to cytochrome c that occurs during oxidative phosphorylation, mediated by the multisubunit enzyme known as complex III.

Identifier: GO:0006122
Parent terms: is a aerobic electron transport chain; part of mitochondrial ATP synthesis coupled electron transport
Aspect: biological process
Evidence codes: IBA biological aspect of ancestor; IEA electronic annotation

Genes annotated directly (2):
- AT3G10860 (Cytochrome b-c1 complex, subunit 8 protein): involved in, IEA
- AT5G05370 (Cytochrome b-c1 complex, subunit 8 protein): involved in, IEA

Genes annotated directly: involved in, IEA; IBA (5):
- AT5G25450 (Cytochrome bd ubiquinol oxidase, 14kDa subunit)
- AT3G52730 (ubiquinol-cytochrome C reductase UQCRX/QCR9-like family protein)
- AT2G01090 (Ubiquinol-cytochrome C reductase hinge protein)
- AT1G15120 (Ubiquinol-cytochrome C reductase hinge protein)
- AT4G32470 (Cytochrome bd ubiquinol oxidase, 14kDa subunit)

Genes annotated directly: involved in, IBA (8):
AT2G07727, AT3G27240, AT5G13430, AT5G13440, AT5G40810, CYTC-1, CYTC-2, MT-CYB
